# GOBP_ORGANOPHOSPHATE_BIOSYNTHETIC_PROCESS

Organism: Mus musculus
Source: MSigDB 2026.2.Mm, GO biological process

organophosphate biosynthetic process

Members (609):
Abca2, Abca8a, Abca8b, Abhd4, Abhd5, Abhd8, Acaca, Acacb, Acat1, Acat2, Acly, Acot7, Acsl1, Acsl3, Acsl4, Acsl5, Acsl6, Acss1, Acss2, Ada, Adcy1, Adcy10, Adcy2, Adcy3, Adcy4,
Adcy5, Adcy6, Adcy7, Adcy8, Adcy9, Adcyap1, Adcyap1r1, Adgrf5, Adk, Adora2b, Adsl, Adss1, Adss2, Afmid, Agpat1, Agpat2, Agpat3, Agpat4, Agpat5, Ajuba, Ak1, Ak2, Ak3, Ak4, Ak9,
Aldoa, Alox15, Amdhd2, Ampd1, Ampd2, Ampd3, Antkmt, Apoa1, Apoa2, Aprt, Arrb1, Arv1, Aspdh, Atg14, Atg5lrt, Atic, Atm, Atp5f1a, Atp5f1b, Atp5f1c, Atp5f1d, Atp5f1e, Atp5if1, Atp5mc1, Atp5mc2,
Atp5mc3, Atp5me, Atp5mf, Atp5mg, Atp5pb, Atp5pd, Atp5pf, Atp5po, Atpsckmt, Avpr1b, Bckdk, Bcl2l1, Bcl2l13, Becn1, Bscl2, Cad, Capn2, Cartpt, Cd244a, Cda, Cdadc1, Cdipt, Cds1, Cds2, Cept1,
Cers1, Cers4, Cers5, Cert1, Chka, Chkb, Chp1, Chpt1, Ckb, Ckm, Ckmt1, Ckmt2, Cln3, Cmas, Cmpk1, Cmpk2, Coasy, Cox11, Cox6b2, Cps1, Crls1, Ctps1, Ctps2, Cwh43, Dcakd,
Dck, Dctd, Degs1, Degs1l, Dgka, Dgkb, Dgkd, Dgke, Dgkg, Dgkh, Dgki, Dgkk, Dgkq, Dgkz, Dguok, Dhdds, Dhodh, Dhrs7b, Dhrsx, Dip2a, Dlat, Dld, Dlst, Dnajc30, Dolk,
Dpm1, Dpm2, Dpm3, Dtymk, Dut, Ednrb, Efr3b, Elovl1, Elovl3, Elovl4, Elovl5, Elovl6, Elovl7, Eno1, Entpd1, Entpd8, Erbb4, Etnk1, Etnk2, Fabp3, Fabp5, Fam210b, Fam3a, Far1, Fasn,
Fcsk, Fdps, Fgf7, Fig4, Fitm1, Flad1, Flvcr1, Fpgt, Fuom, G6pd2, G6pdx, Gapdh, Gars1, Gart, Gcdh, Gfpt1, Gfpt2, Gfus, Ggps1, Gk, Gk2, Gk5, Gm6993, Gmds, Gmppa,
Gmppb, Gmpr, Gmpr2, Gmps, Gne, Gnpda1, Gnpda2, Gnpnat1, Gpaa1, Gpam, Gpat2, Gpat3, Gpat4, Gpd1, Gper1, Gphn, Grk2, Guca1a, Gucy1a1, Gucy1a2, Gucy1b1, Gucy1b2, Gucy2c, Gucy2d, Gucy2e,
Gucy2f, Gucy2g, Guk1, Gusb, Haao, Hdhd5, Hexb, Hk1, Hmgcr, Hmgcs1, Hnf1a, Hpca, Hprt1, Htr2a, Htr2b, Htr2c, Hycc1, Hycc2, Idh1, Idh2, Idi1, Idi2, Ido1, Ido2, Il4,
Impa1, Impa2, Impdh1, Impdh2, Inpp4a, Inpp4b, Inpp5e, Inppl1, Ip6k1, Ip6k2, Ip6k3, Ipmk, Ippk, Isyna1, Itpka, Itpkb, Itpkc, Kars1, Kat5, Kdsr, Kmo, Kynu, Lcat, Lclat1, Ldhc,
Ldhd, Letmd1, Lhcgr, Lipa, Liph, Lipi, Lpcat1, Lpcat2, Lpcat3, Lpin1, Map2k1, Mapk1, Mas1, Mboat1, Mboat7, Mcee, Mdh1, Mdh2, Mlycd, Mmut, Mocos, Mocs1, Mocs2, Mocs3, Mpc1,
Mpc2, Mpi, Mppe1, mt-Atp6, mt-Atp8, mt-Nd1, mt-Nd2, mt-Nd3, mt-Nd4, mt-Nd4l, mt-Nd5, mt-Nd6, Mthfd1, Mtmr3, Mtmr4, Mvd, Mvk, Myc, Myh9, Nadk, Nadsyn1, Nagk, Nampt, Nanp, Nans,
Naprt, Ndufa1, Ndufa10, Ndufa11, Ndufa12, Ndufa13, Ndufa2, Ndufa3, Ndufa5, Ndufa6, Ndufa7, Ndufa8, Ndufa9, Ndufab1, Ndufb1, Ndufb10, Ndufb11, Ndufb2, Ndufb3, Ndufb4, Ndufb5, Ndufb6, Ndufb7, Ndufb8, Ndufb9,
Ndufc1, Ndufc2, Ndufs1, Ndufs2, Ndufs3, Ndufs4, Ndufs5, Ndufs6, Ndufs7, Ndufs8, Ndufv1, Ndufv2, Ndufv3, Nfs1, Nme1, Nme2, Nme3, Nme4, Nme5, Nme6, Nme7, Nme9, Nmnat1, Nmnat2, Nmnat3,
Nmrk1, Nmrk2, Nppa, Nppb, Nppc, Npr1, Npr2, Npr3, Nr1h4, Ntsr1, Nudt2, Nus1, Oas1a, Oasl2, Ogdh, Osbp, Ostn, P2ry1, P2ry6, Paics, Pank1, Pank2, Pank3, Pank4, Papss1,
Papss2, Parp1, Pcca, Pck1, Pck2, Pcx, Pcyt1a, Pcyt1b, Pcyt2, Pdgfa, Pdgfb, Pdha1, Pdha2, Pdhb, Pdhx, Pdk1, Pdk2, Pdk3, Pdk4, Pdp1, Pdpr, Pdxk, Pemt, Pfas, Pgam1,
Pgap1, Pgap2, Pgap3, Pgap4, Pgk1, Pgm3, Pgs1, Pi4k2a, Pi4k2b, Pi4ka, Pi4kb, Pid1, Piga, Pigb, Pigc, Pigf, Pigg, Pigh, Pigk, Pigl, Pigm, Pign, Pigo, Pigp, Pigq,
Pigs, Pigt, Pigu, Pigv, Pigw, Pigx, Pigyl, Pigz, Pik3c2a, Pik3c2b, Pik3c2g, Pik3c3, Pik3ca, Pik3cb, Pik3cd, Pik3cg, Pik3r1, Pik3r4, Pip4k2a, Pip4k2b, Pip4k2c, Pip5k1a, Pip5k1b, Pip5k1c, Pip5kl1,
Pisd, Pitpnc1, Pitpnm1, Pitpnm2, Pla2g4a, Pla2g4c, Pla2g5, Plaat3, Plcd1, Plcg1, Plcg2, Plch2, Pld1, Pld2, Pld6, Plek, Plscr1, Pmm1, Pmm2, Pmvk, Pnp, Pnp2, Pnpla3, Pnpo, Pou1f1,
Ppara, Ppard, Ppat, Ppcdc, Ppcs, Ppip5k1, Ppip5k2, Prkaa1, Prkaa2, Prkg1, Prkn, Prps1, Prps1l1, Prps1l3, Prps2, Prpsap1, Prpsap2, Ptafr, Ptdss1, Ptdss2, Ptger2, Ptger3, Ptger4, Pth, Pth1r,
Pth2, Ptpmt1, Ptprq, Pygl, Pyurf, Qprt, Rab38, Rd3, Rfk, Rnf7, Rrm1, Rrm2, Rrm2b, Samd8, Scp2, Sdha, Sdhb, Sdhc, Sdhd, Selenoi, Sgms1, Sgms2, Sh3glb1, Sh3yl1, Shmt1,
Sirt4, Slc19a2, Slc19a3, Slc25a10, Slc25a12, Slc25a13, Slc25a16, Slc25a19, Slc25a35, Slc25a42, Slc25a51, Slc30a5, Slc35c1, Slc4a7, Smg1, Snca, Spata18, Sphk2, Sptlc1, Sptlc2, Sptssa, Srd5a3, Stat3, Stoml2, Tafazzin,
Tamm41, Tbpl1, Tgfb1, Thtpa, Tk1, Tk2, Tkt, Tmem150a, Tmem38b, Tmsb4x, Tpi1, Tpk1, Trem2, Ttc7, Ttc7b, Tyms, Uap1, Uap1l1, Ube3c, Uck1, Uck2, Uckl1, Ugdh, Umps, Upp1,
Upp2, Uprt, Uvrag, Uxs1, Vac14, Vapa, Vcp, Vdac1, Zranb1

Exact source: GO:0090407
